plasma membrane repair (GO:0001778)
Homo sapiens, miEAA, GO Annotations indirect mature

microRNAs (562):
hsa-let-7a-5p, hsa-let-7b-5p, hsa-let-7c-5p, hsa-let-7d-5p, hsa-let-7e-5p, hsa-let-7f-5p, hsa-let-7g-5p, hsa-let-7i-5p, hsa-miR-1-3p, hsa-miR-103a-3p, hsa-miR-106a-5p, hsa-miR-106b-5p, hsa-miR-107, hsa-miR-10a-5p, hsa-miR-10b-5p, hsa-miR-1193, hsa-miR-1199-5p, hsa-miR-1200, hsa-miR-1207-5p, hsa-miR-1224-3p, hsa-miR-1225-3p, hsa-miR-1228-3p, hsa-miR-1228-5p, hsa-miR-1233-3p, hsa-miR-1233-5p,
hsa-miR-124-3p, hsa-miR-1243, hsa-miR-1247-3p, hsa-miR-1251-3p, hsa-miR-1256, hsa-miR-125a-3p, hsa-miR-125b-2-3p, hsa-miR-125b-5p, hsa-miR-126-5p, hsa-miR-1260a, hsa-miR-1260b, hsa-miR-1266-3p, hsa-miR-1268a, hsa-miR-1268b, hsa-miR-1273h-5p, hsa-miR-128-3p, hsa-miR-1281, hsa-miR-1289, hsa-miR-129-5p, hsa-miR-1290, hsa-miR-1292-3p, hsa-miR-1294, hsa-miR-1296-5p, hsa-miR-1304-3p, hsa-miR-1304-5p,
hsa-miR-1305, hsa-miR-1307-3p, hsa-miR-1323, hsa-miR-133a-3p, hsa-miR-133b, hsa-miR-139-3p, hsa-miR-141-5p, hsa-miR-143-3p, hsa-miR-148a-3p, hsa-miR-148b-3p, hsa-miR-149-3p, hsa-miR-149-5p, hsa-miR-150-5p, hsa-miR-152-3p, hsa-miR-155-5p, hsa-miR-15a-3p, hsa-miR-15a-5p, hsa-miR-15b-3p, hsa-miR-15b-5p, hsa-miR-16-1-3p, hsa-miR-16-5p, hsa-miR-17-5p, hsa-miR-181a-2-3p, hsa-miR-181a-5p, hsa-miR-181b-5p,
hsa-miR-181c-5p, hsa-miR-181d-5p, hsa-miR-1827, hsa-miR-183-3p, hsa-miR-183-5p, hsa-miR-185-5p, hsa-miR-186-3p, hsa-miR-186-5p, hsa-miR-1910-3p, hsa-miR-193b-3p, hsa-miR-193b-5p, hsa-miR-195-5p, hsa-miR-197-3p, hsa-miR-1972, hsa-miR-1976, hsa-miR-19a-3p, hsa-miR-19b-3p, hsa-miR-202-3p, hsa-miR-203b-3p, hsa-miR-205-3p, hsa-miR-20a-5p, hsa-miR-20b-5p, hsa-miR-2116-3p, hsa-miR-214-3p, hsa-miR-216a-3p,
hsa-miR-218-5p, hsa-miR-219b-3p, hsa-miR-223-3p, hsa-miR-2276-3p, hsa-miR-2278, hsa-miR-2355-5p, hsa-miR-24-3p, hsa-miR-2467-3p, hsa-miR-25-3p, hsa-miR-25-5p, hsa-miR-26b-5p, hsa-miR-2909, hsa-miR-29a-3p, hsa-miR-29b-2-5p, hsa-miR-29b-3p, hsa-miR-29c-3p, hsa-miR-301a-5p, hsa-miR-301b-5p, hsa-miR-302a-3p, hsa-miR-302b-3p, hsa-miR-302c-3p, hsa-miR-302c-5p, hsa-miR-302d-3p, hsa-miR-302e, hsa-miR-302f,
hsa-miR-3065-3p, hsa-miR-3074-5p, hsa-miR-30b-3p, hsa-miR-30c-1-3p, hsa-miR-30c-2-3p, hsa-miR-31-3p, hsa-miR-3120-5p, hsa-miR-3122, hsa-miR-3130-3p, hsa-miR-3136-3p, hsa-miR-3138, hsa-miR-3149, hsa-miR-3150b-3p, hsa-miR-3153, hsa-miR-3154, hsa-miR-3155a, hsa-miR-3155b, hsa-miR-3160-3p, hsa-miR-3167, hsa-miR-3170, hsa-miR-3179, hsa-miR-3182, hsa-miR-3184-3p, hsa-miR-3189-5p, hsa-miR-3190-5p,
hsa-miR-3191-5p, hsa-miR-3192-5p, hsa-miR-3197, hsa-miR-3198, hsa-miR-32-3p, hsa-miR-32-5p, hsa-miR-3202, hsa-miR-324-3p, hsa-miR-324-5p, hsa-miR-326, hsa-miR-329-3p, hsa-miR-330-5p, hsa-miR-331-3p, hsa-miR-338-3p, hsa-miR-339-5p, hsa-miR-340-3p, hsa-miR-340-5p, hsa-miR-34a-5p, hsa-miR-34b-3p, hsa-miR-34c-3p, hsa-miR-3606-5p, hsa-miR-3612, hsa-miR-3613-3p, hsa-miR-3614-5p, hsa-miR-3617-3p,
hsa-miR-3618, hsa-miR-3619-5p, hsa-miR-362-3p, hsa-miR-3622a-3p, hsa-miR-3622b-3p, hsa-miR-363-3p, hsa-miR-3646, hsa-miR-3650, hsa-miR-3654, hsa-miR-3661, hsa-miR-3662, hsa-miR-3663-5p, hsa-miR-367-3p, hsa-miR-3675-3p, hsa-miR-3678-3p, hsa-miR-3680-5p, hsa-miR-3681-3p, hsa-miR-3689a-3p, hsa-miR-3689b-3p, hsa-miR-3689c, hsa-miR-3689d, hsa-miR-3691-3p, hsa-miR-370-5p, hsa-miR-371b-5p, hsa-miR-372-3p,
hsa-miR-373-3p, hsa-miR-373-5p, hsa-miR-377-5p, hsa-miR-378a-3p, hsa-miR-378a-5p, hsa-miR-378b, hsa-miR-378c, hsa-miR-378d, hsa-miR-378e, hsa-miR-378f, hsa-miR-378h, hsa-miR-378i, hsa-miR-383-3p, hsa-miR-3912-5p, hsa-miR-3913-5p, hsa-miR-3915, hsa-miR-3924, hsa-miR-3926, hsa-miR-3928-3p, hsa-miR-3929, hsa-miR-3934-5p, hsa-miR-3941, hsa-miR-412-3p, hsa-miR-422a, hsa-miR-424-5p,
hsa-miR-4254, hsa-miR-4256, hsa-miR-4257, hsa-miR-4258, hsa-miR-4262, hsa-miR-4267, hsa-miR-4270, hsa-miR-4278, hsa-miR-4279, hsa-miR-4284, hsa-miR-4291, hsa-miR-4294, hsa-miR-4303, hsa-miR-4306, hsa-miR-4307, hsa-miR-4308, hsa-miR-4309, hsa-miR-4310, hsa-miR-4316, hsa-miR-432-5p, hsa-miR-4324, hsa-miR-4328, hsa-miR-4329, hsa-miR-4421, hsa-miR-4426,
hsa-miR-4433a-3p, hsa-miR-4434, hsa-miR-4436b-3p, hsa-miR-4441, hsa-miR-4443, hsa-miR-4452, hsa-miR-4453, hsa-miR-4457, hsa-miR-4458, hsa-miR-4463, hsa-miR-4468, hsa-miR-4476, hsa-miR-4477a, hsa-miR-4478, hsa-miR-4481, hsa-miR-4485-5p, hsa-miR-4487, hsa-miR-4494, hsa-miR-4500, hsa-miR-450a-1-3p, hsa-miR-4514, hsa-miR-4516, hsa-miR-4519, hsa-miR-4520-3p, hsa-miR-4524a-3p,
hsa-miR-4524b-3p, hsa-miR-4525, hsa-miR-4537, hsa-miR-4538, hsa-miR-455-3p, hsa-miR-4632-5p, hsa-miR-4633-3p, hsa-miR-4635, hsa-miR-4638-5p, hsa-miR-4643, hsa-miR-4644, hsa-miR-4647, hsa-miR-4649-3p, hsa-miR-4650-5p, hsa-miR-4655-5p, hsa-miR-4659a-3p, hsa-miR-4659b-3p, hsa-miR-466, hsa-miR-4661-5p, hsa-miR-4662b, hsa-miR-4668-3p, hsa-miR-4680-5p, hsa-miR-4684-5p, hsa-miR-4688, hsa-miR-4692,
hsa-miR-4693-3p, hsa-miR-4697-3p, hsa-miR-4698, hsa-miR-4707-3p, hsa-miR-4707-5p, hsa-miR-4713-5p, hsa-miR-4714-3p, hsa-miR-4714-5p, hsa-miR-4716-5p, hsa-miR-4722-3p, hsa-miR-4722-5p, hsa-miR-4728-5p, hsa-miR-4731-5p, hsa-miR-4735-5p, hsa-miR-4742-5p, hsa-miR-4745-5p, hsa-miR-4747-5p, hsa-miR-4750-3p, hsa-miR-4756-3p, hsa-miR-4758-3p, hsa-miR-4763-3p, hsa-miR-4768-3p, hsa-miR-4770, hsa-miR-4775, hsa-miR-4778-3p,
hsa-miR-4781-3p, hsa-miR-4784, hsa-miR-4786-3p, hsa-miR-4789-3p, hsa-miR-4793-3p, hsa-miR-4794, hsa-miR-4795-3p, hsa-miR-4798-5p, hsa-miR-483-5p, hsa-miR-484, hsa-miR-485-5p, hsa-miR-486-3p, hsa-miR-488-3p, hsa-miR-490-3p, hsa-miR-493-5p, hsa-miR-497-5p, hsa-miR-5008-5p, hsa-miR-500a-3p, hsa-miR-500b-3p, hsa-miR-501-3p, hsa-miR-5010-5p, hsa-miR-502-3p, hsa-miR-504-5p, hsa-miR-505-5p, hsa-miR-5089-5p,
hsa-miR-5094, hsa-miR-512-3p, hsa-miR-513b-5p, hsa-miR-516b-5p, hsa-miR-5186, hsa-miR-518a-5p, hsa-miR-518c-5p, hsa-miR-5196-5p, hsa-miR-519d-3p, hsa-miR-520a-3p, hsa-miR-520b-3p, hsa-miR-520c-3p, hsa-miR-520d-3p, hsa-miR-520e-3p, hsa-miR-520g-3p, hsa-miR-520h, hsa-miR-526b-3p, hsa-miR-526b-5p, hsa-miR-527, hsa-miR-532-3p, hsa-miR-539-5p, hsa-miR-541-3p, hsa-miR-544b, hsa-miR-548ae-3p, hsa-miR-548ah-3p,
hsa-miR-548aj-3p, hsa-miR-548am-3p, hsa-miR-548aq-3p, hsa-miR-548aw, hsa-miR-548j-3p, hsa-miR-548m, hsa-miR-548o-3p, hsa-miR-548s, hsa-miR-548x-3p, hsa-miR-552-5p, hsa-miR-555, hsa-miR-558, hsa-miR-5582-3p, hsa-miR-5586-3p, hsa-miR-5587-3p, hsa-miR-5587-5p, hsa-miR-5589-3p, hsa-miR-5589-5p, hsa-miR-5681a, hsa-miR-5682, hsa-miR-5699-3p, hsa-miR-5699-5p, hsa-miR-5703, hsa-miR-583, hsa-miR-590-3p,
hsa-miR-591, hsa-miR-593-3p, hsa-miR-593-5p, hsa-miR-603, hsa-miR-606, hsa-miR-6077, hsa-miR-6086, hsa-miR-6088, hsa-miR-6134, hsa-miR-614, hsa-miR-615-3p, hsa-miR-616-5p, hsa-miR-619-5p, hsa-miR-622, hsa-miR-631, hsa-miR-640, hsa-miR-649, hsa-miR-6499-3p, hsa-miR-650, hsa-miR-6500-3p, hsa-miR-6500-5p, hsa-miR-6502-3p, hsa-miR-6506-5p, hsa-miR-6507-5p, hsa-miR-6509-3p,
hsa-miR-6511a-5p, hsa-miR-6511b-5p, hsa-miR-6513-5p, hsa-miR-6516-5p, hsa-miR-654-5p, hsa-miR-659-3p, hsa-miR-664a-5p, hsa-miR-665, hsa-miR-671-5p, hsa-miR-6721-5p, hsa-miR-6727-3p, hsa-miR-6730-5p, hsa-miR-6731-5p, hsa-miR-6732-3p, hsa-miR-6733-3p, hsa-miR-6733-5p, hsa-miR-6735-5p, hsa-miR-6739-5p, hsa-miR-6740-3p, hsa-miR-6741-3p, hsa-miR-6743-3p, hsa-miR-6743-5p, hsa-miR-6747-3p, hsa-miR-6748-3p, hsa-miR-6751-3p,
hsa-miR-6754-3p, hsa-miR-6754-5p, hsa-miR-6758-5p, hsa-miR-6760-3p, hsa-miR-6760-5p, hsa-miR-6763-3p, hsa-miR-6764-3p, hsa-miR-6765-3p, hsa-miR-6765-5p, hsa-miR-6770-5p, hsa-miR-6778-3p, hsa-miR-6778-5p, hsa-miR-6779-5p, hsa-miR-6780a-3p, hsa-miR-6780a-5p, hsa-miR-6783-5p, hsa-miR-6785-5p, hsa-miR-6788-5p, hsa-miR-6789-3p, hsa-miR-6789-5p, hsa-miR-6790-3p, hsa-miR-6795-3p, hsa-miR-6795-5p, hsa-miR-6799-5p, hsa-miR-6807-5p,
hsa-miR-6808-5p, hsa-miR-6811-5p, hsa-miR-6814-5p, hsa-miR-6818-3p, hsa-miR-6818-5p, hsa-miR-6821-3p, hsa-miR-6821-5p, hsa-miR-6824-3p, hsa-miR-6824-5p, hsa-miR-6825-5p, hsa-miR-6826-3p, hsa-miR-6827-3p, hsa-miR-6832-5p, hsa-miR-6837-3p, hsa-miR-6838-5p, hsa-miR-6841-3p, hsa-miR-6843-3p, hsa-miR-6848-3p, hsa-miR-6849-3p, hsa-miR-6851-5p, hsa-miR-6855-5p, hsa-miR-6856-5p, hsa-miR-6867-5p, hsa-miR-6869-5p, hsa-miR-6871-3p,
hsa-miR-6871-5p, hsa-miR-6874-5p, hsa-miR-6875-3p, hsa-miR-6876-5p, hsa-miR-6878-5p, hsa-miR-6879-5p, hsa-miR-6880-5p, hsa-miR-6881-3p, hsa-miR-6883-5p, hsa-miR-6884-5p, hsa-miR-6887-3p, hsa-miR-6887-5p, hsa-miR-6888-3p, hsa-miR-6888-5p, hsa-miR-6890-3p, hsa-miR-6890-5p, hsa-miR-6893-5p, hsa-miR-6895-3p, hsa-miR-7-5p, hsa-miR-7106-5p, hsa-miR-7109-5p, hsa-miR-7111-3p, hsa-miR-7152-5p, hsa-miR-7155-3p, hsa-miR-7157-5p,
hsa-miR-7158-3p, hsa-miR-7160-5p, hsa-miR-7162-3p, hsa-miR-761, hsa-miR-764, hsa-miR-765, hsa-miR-766-5p, hsa-miR-767-5p, hsa-miR-7843-5p, hsa-miR-7847-3p, hsa-miR-7850-5p, hsa-miR-7851-3p, hsa-miR-7854-3p, hsa-miR-7977, hsa-miR-8055, hsa-miR-8064, hsa-miR-8065, hsa-miR-8070, hsa-miR-8071, hsa-miR-8085, hsa-miR-8485, hsa-miR-876-5p, hsa-miR-877-3p, hsa-miR-887-5p, hsa-miR-888-5p,
hsa-miR-890, hsa-miR-9-5p, hsa-miR-92a-3p, hsa-miR-92b-3p, hsa-miR-93-5p, hsa-miR-934, hsa-miR-935, hsa-miR-936, hsa-miR-940, hsa-miR-95-5p, hsa-miR-9500, hsa-miR-98-5p
